Organism: Mus musculus
Source: miEAA, KEGG mature

microRNAs (34):
mmu-miR-19b-3p, mmu-miR-210-5p, mmu-miR-25-3p, mmu-miR-297a-5p, mmu-miR-301b-3p, mmu-miR-3081-3p, mmu-miR-3084-3p, mmu-miR-3104-3p, mmu-miR-32-5p, mmu-miR-335-3p, mmu-miR-338-5p, mmu-miR-340-5p, mmu-miR-362-5p, mmu-miR-363-3p, mmu-miR-367-3p, mmu-miR-374b-5p, mmu-miR-466f-3p, mmu-miR-466l-3p, mmu-miR-466m-3p, mmu-miR-466o-3p, mmu-miR-466q, mmu-miR-467f, mmu-miR-590-3p, mmu-miR-6380, mmu-miR-669c-3p,
mmu-miR-676-3p, mmu-miR-6934-3p, mmu-miR-7036a-3p, mmu-miR-7052-3p, mmu-miR-7211-5p, mmu-miR-741-3p, mmu-miR-9-5p, mmu-miR-92a-3p, mmu-miR-92b-3p

microRNA set: Glycosaminoglycan biosynthesis - chondroitin sulfate / dermatan sulfate
